# LINC02211

Organism: Homo sapiens
Source: Enrichr library lncHUB lncRNA Co-Expression
Set type: genes whose expression correlates most with the named gene across public RNA-seq samples
Resource: https://amp.pharm.mssm.edu/lnchub/

Genes (100):
PPP4R3C, NAA11, MAGEC2, CT47A9, RBMY1B, SPATA31D1, ADAMTS20, CSAG1, CT47A5, DCAF8L2, OR8A1, TGIF2LX, RBMY1J, MAGEA2, CTAG2, ATRN, ZFP91-CNTF, MROH8, STRIP1, CT47A11, CT55, RNF111, TEX13C, RFPL4B, GTSF1,
CSNK2A3, CCDC169-SOHLH2, GPR88, RBMY1D, CT47A4, RBMY1E, PAGE2B, MAGEA10, MAGEA2B, GANAB, DDX53, LDHAL6A, MAGEC1, OR8K5, SSX7, GBP7, ZNF229, CSAG3, GMCL2, XAGE5, RBMY1A1, VCX2, MBTPS2, OR5M10, CT47A1,
TPTE, MAGEA12, CT47A6, SSX3, CT47A12, SNRNP200, PIK3R4, CCDC144NL, TUBA3C, TENT5D, ZNF45, CT47A3, RBMY1F, CT47A7, OR5T1, MAGEA6, TF, NPFFR2, VAMP7, ZNF595, APOOL, PAGE2, PAGE5, VCX, FAM133A,
POLR1B, ICE1, EMC1, ZNF735, TGIF2LY, HARBI1, RHOXF2, RHOXF2B, CSAG2, CYP7A1, RPEL1, CT47A2, C6orf120, OR8G1, TMPO, OR8G5, CT47A8, CTR9, COX7B2, DCAF4L2, CT47A10, MAGEA1, MAGEA3, TSNAX-DISC1, SSX1
